Organism: Homo sapiens
Source: Enrichr library DepMap WG CRISPR Screens Sanger CellLines 2019
Set type: genes whose CRISPR knockout reduces the fitness of a cancer cell line
Resource: https://depmap.org/

Genes (461):
FKBPL, SRF, BNIP3, PARD6B, CUL2, KANSL1, GCSH, CRIPTO, CHCHD3, VPS16, IDI1, DAP, ANKRD65, DNM1L, BRAP, ARF1, BTAF1, TOMM20, ALG5, EAF1, CWF19L2, MOB4, ATRX, SCYL1, PPM1D,
BTF3, CIRSR, GTF3C4, ELMO2, DSCC1, SMIM7, EMC1, H2AB3, DICER1, GEMIN2, AK4, NDUFAF2, AK2, BTBD7, POLR1G, SLC25A38, COG4, PRAC1, XAGE3, HUWE1, WDR73, CNOT1, CTAG1B, RFC1, RMI1,
NFE2L3, HSBP1, NSMCE3, NHERF4, PAF1, TIMM22, IL9R, TRIM49, IGLON5, NRDC, COG8, ORC3, ATP5F1C, UFC1, PRDX1, COG6, CDCA5, NT5DC1, SHQ1, TUBB8, APIP, BRAT1, KRTAP5-8, EXOC1, GET4,
EXOSC10, ALG10B, BRCA1, MAD2L1BP, VCF2, SFSWAP, TSEN2, NOTCH2NLA, HUS1, PTTG2, POT1, H2AZ1, SUZ12, C19orf53, RTTN, PRP4K, CASTOR3P, LIMS4, GET3, CDH2, ZMAT2, TRAPPC2L, ARHGEF5, CENPO, F8A3,
STK11, RGP1, ATP5MC2, RRP36, RGPD2, H2AC12, YIPF5, MCMBP, BAK1, PKN2, CMC1, ACTR8, STRADB, DROSHA, GAGE12H, IDH3A, ZNF730, NUMA1, PFN1, PIK3C3, POLE3, KRTAP10-9, MRPL10, LLPH, TIGD1,
DCLRE1B, PPP4R2, CAD, FTSJ3, UQCR11, ESCO2, EXOC4, CMTR2, LAGE3, RNASEK, ENAH, PTBP1, TIMCC, GFPT1, METAP2, CNTNAP3B, BARD1, ZNHIT6, VPS37A, WAC, MIX23, DEFB103B, SMS, TM2D2, DNAJC9,
SLC25A41, TFDP1, RBSN, SMARCAL1, COG7, GAR1, KRT81, NAA25, PRB1, EGFR, UTP23, CENPQ, MPHOSPH6, SKA3, ZFAND5, CHMP5, EEF1G, RHOA, CYB561D2, KRTAP5-3, TSEN34, VCL, UBE2N, VEZF1, TAX1BP3,
POU5F1, RAB1B, TMEM258, ASH2L, NCKAP1, PFDN5, TAF2, CHORDC1, PGM3, METTL15, IPO7, DDX11, USP36, TUBG2, RNF8, ATP5MGL, MED29, NFYA, UBC, SCGB1C1, ZNF622, DPH1, C12orf75, MRE11, PARD3,
GEN1, H2AC7, TMX2, SUMO1, YY1, MYSM1, CFLAR, POLR1D, ZNF574, PRKCI, SINHCAF, ZNF705D, NDOR1, CBX1, CXCL2, SEC16A, TRA2B, RFK, PSME3, KRT8, ANAPC15, TPI1, NHLRC2, SEC61B, PPM1G,
OSBP, SEC63, LGALS9, DNAJA1, KRTAP4-8, TRIP13, RUMY4, TVP23C-CDRT4, YWHAZ, PTMS, XRCC3, PRDM10, HEATR3, RPP25L, KRTAP12-4, SRP14, CIP2A, DLST, NOL11, CKS2, UFM1, PFDN1, SUGT1, PRPF39, ERCC6-PGBD3,
KLF6, SSX5, RNF168, MBTPS2, AIRIM, FAM86C1P, PGK1, VPS13D, PSG2, ERCC6L, COX7C, UBA5, RANBP1, GTF2H4, IER3IP1, CEPT1, COG3, TIMM29, ZNF468, SERBP1, AMD1, MNAT1, EIF4B, WAPL, HYDIN,
VTI1B, FBLIM1, SUMO2, ATP5PO, RFPL4A, PA2G4, GOLT1B, VPS50, GTF3C5, VPS52, PNISR, E4F1, SSX3, VPS72, ACIN1, UBE2H, TTF1, CEP44, PPP2R2A, AMY1B, ARHGEF7, PIGY, OCM2, STIL, KRTAP9-6,
MBIP, LSM14A, PAPOLA, THG1L, USP8, GET1, INTS12, HAPSTR1, MIA2, ZNF285, EXOC2, VPS53, HMGB3, COG1, IMMT, KCNJ9, BPTF, KRTAP21-2, ICE2, EXOC8, SRPRB, CDC50A, GABARAP, OIP5, NDUFAB1,
MARK2, MCPH1, TTC4, NSMCE2, DSTN, ZNF431, IMPDH2, DRD5, GTF3C3, LCE2B, MTRF1L, GMNN, POLR1E, MMGT1, NSMCE1, BUD13, SNRPC, NBAS, SNAP23, MCTS1, YWHAE, XRCC2, MMS19, WDR7, ITM2B,
ZNF593, ZNF212, ATP5PB, ATP5PF, CCNL1, RIC1, RANBP2, CCDC174, EIF4G1, CXADR, UNC50, TM9SF3, NPHP3, H2AB1, MDM2, OGDH, COX20, FBXO11, RPN2, NFYB, CCDC86, XRN1, ZNF141, ZNF658, APEX2,
SOX30, ARPC2, EXOC5, WNK1, DNAJC11, ALG13, DAXX, GABPB1, FERMT2, SUCLA2, USP17L10, CCDC12, TPRKB, ITGB5, ACTRT3, PTK2, PTMA, USP7, VPS35, RAB6A, CAMLG, EMC3, SASS6, LCE3D, ANKRD49,
ACTR1A, TMEM167A, PRB4, NOLC1, DPAGT1, INTS5, ING3, TAFAZZIN, YPEL5, KRTAP9-2, HEPN1, ITGAV, MBTPS1, PIGC, SVBP, FEN1, TAF8, RALBP1, FNBP4, MIS18BP1, SEL1L, HNF1B, ARHGAP11A, VRK1, CSTF1,
PIK3R4, ARL4A, SOD2, ATF4, NSMCE4A, TRIM37, WDR48, PDCD5, TRMT6, RPS19BP1, KRTAP19-7, C1D, MRGBP, NDC1, BRD2, DOHH, TRAPPC13, IPO9, MDM4, WDR46, CACYBP, CENPT, KRTAP19-6, RPL29, MPI,
AK3, SCAP, MAGEA9B, SLC25A5, TLK2, GOT2, ZNHIT3, CD3D, VCX2, USP1, TRAIP

Set: 769-P
